EZH2
Homo sapiens, Harmonizome dataset Pathway Commons Protein-Protein Interactions

enhancer of zeste 2 polycomb repressive complex 2 subunit. This gene encodes a member of the Polycomb-group (PcG) family. PcG family members form multimeric protein complexes, which are involved in maintaining the transcriptional repressive state of genes over successive cell generations. This protein associates with the embryonic ectoderm development protein, the VAV1 oncoprotein, and the X-linked nuclear protein. This protein may play a role in the hematopoietic and central nervous systems. Multiple alternatively splcied transcript variants encoding distinct isoforms have been identified for this gene. [provided by RefSeq, Feb 2011] (NCBI Entrez Gene Database, 2146)

Link: http://www.ncbi.nlm.nih.gov/gene/2146
Set type: interacting protein
Association: protein-protein associations from low-throughput or high-throughput protein-protein interaction data
Measurement: association by data aggregation

Genes (282):
PLEC, H3-4, EZH1, STAT3, MAP3K7, SLC25A10, SF3B3, XPO1, CDK2, FBXL18, H2AC6, RUNX3, SNRPD3, HYOU1, ASPSCR1, YBX1, DNMT1, SMARCA5, SDCBP, YBX3, H2BC5, H2BC11, LARP1, SMS, SAFB2,
NRF1, NUCLEOLIN, MED1, H2AC19, HLX, PJA1, UBC, DHX9, GRWD1, SNAI1, RELB, SRC, DSC3, RELA, WWP2, ATP2A2, CTNNB1, C7orf25, DHX30, H2BC14, SNRNP70, PFDN1, H2BC3, PPP1R8, ADAR,
TAF1D, DNAJC2, NINL, TPI1, POU5F1, ILF2, ANKFY1, ACTN1, MYC, RBX1, ATP5F1C, KLHL12, KHDRBS1, NOP2, RACK1, SNRPA, H2BC13, ANXA4, ILF3, H3C15, COPS4, RALY, KMT5A, P4HB, RASA1,
PHF1, UHRF1, AGO2, EHMT1, SYNE1, H2BC17, FAM120A, H2BC12L, BRCA1, CPSF1, CIT, SERPINB12, HNRNPAB, AKAP8, RBM39, SRSF7, NUDT21, KLC2, KIF5B, ATP1A1, LGALS7B, SMYD3, TNFSF11, RBBP4, SIRT1,
ZNF638, JARID2, CUL4B, TUBB4B, FANCM, SUV39H1, TOP2A, SRSF3, CPSF7, YY1, U2AF2, ERH, BMI1, LIMA1, ATP5F1B, THRAP3, ZMYND11, SRSF9, RPS6KA5, PML, TK1, CCDC85B, HIC1, ELAVL1, PDCD6IP,
H3C2, TDRD1, E2F6, SON, CDK1, ATP1B1, H2BC1, MTA2, CHCHD3, TASOR, AR, MYOD1, DNMT3A, SKIC8, VAV1, KDM2B, FABP5, CNBP, TLE1, UBB, RAP1GAP, HSPB1, SMARCA2, WSB2, DDB1,
FBL, PIN4, IMMT, ASXL1, DHX36, PRMT5, EPC2, H2AB1, CPSF2, ACTG1, H2AZ1, EWSR1, H4C6, H2AC7, EFTUD2, U2AF1, FUS, DDX5, DYNLT3, H2BC9, PHGDH, DNMT3B, CDYL, ZC3HAV1, TAF15,
EED, LRPPRC, PPARG, DDX3X, UPF1, SF3B2, RARA, NPLOC4, KLHDC2, PABPC4, H2BC7, EPRS1, SMN2, PHF19, KDM5A, JAK2, LCOR, H2BC21, DBN1, MYL11, H2AC20, KLC1, NUMA1, PDS5A, H2BC12,
SNRNP200, SS18, AKT1, H2AC4, EPC1, H2BC15, UFD1, MACROH2A2, COPS3, H1-1, RBBP7, COPB1, DAZAP1, GADD45G, ERG, VCP, POTEE, PSMB6, ATF2, PHB2, MTF2, SNRPF, HSPA1B, COPS5, GATA4,
IGLL5, PKM, SRSF10, DNAJB11, KLC4, SNRPD2, HDAC2, BTRC, RBM14, KAT7, BHLHE40, WT1, H2AC14, LUC7L2, HSPA8, TRIM25, HDAC3, MAPKAPK3, HDAC1, FLG, H3-3A, ESR1, TRA2A, CUL1, SNRPD1,
CALML3, MACROH2A1, MAGOH, CPSF6, H2AC13, MAPK8IP2, H2BC26, LRRC40, SNRPN, SRSF1, RBL2, PHF5A, USP7, AEBP2, ARG1, FIP1L1, SUZ12, RORA, H2AX, SF3B1, TUBA1B, KDM1A, POLA2, RPN2, CSNK2B,
CDK6, WWP1, ATRX, GTF3C1, SSX2, TRIM28, RNF2
